# MSaapppp

Organism: Caenorhabditis elegans
Source: Alliance of Genome Resources curated wild-type expression

embryonic cell

Genes expressed here (2):
- egl-18 (Putative transcription factor egl-18): (Nematoda Life Stage, in situ reporter) PMID:11532911
- elt-6 (Transcription factor elt-6): (Nematoda Life Stage, in situ reporter) PMID:11532911

Identifier: WBbt:0005993
Parent terms: is a embryonic cell
